GO term: Notch receptor processing, ligand-independent
Species: Homo sapiens
Database: Gene Ontology annotations
Description: The proteolytic cleavages to the Notch protein that occur prior to ligand binding. A primary cleavage event within the extracellular domain whilst the Notch protein in still in the secretory pathway, leads to the transportation of a processed heterodimer to the cell surface.
Identifier: GO:0035334
Parent terms: is a protein processing; part of Notch receptor processing
Aspect: biological process
Evidence codes: IDA direct assay

Genes annotated directly (1):
- TM2D3 (TM2 domain containing 3): involved in, IDA PMID:38016980
